# CREB1 (cAMP responsive element binding protein 1)

Organism: Homo sapiens
Source: DoRothEA
Confidence scale: A (highest, curated) to E (lowest, predicted from motifs or co-expression)

Confidence A, negative mode of regulation (3):
HMOX1 JUN PLAT

Confidence A, positive mode of regulation (72):
- ETV3 (ETS variant transcription factor 3)
- VEGFA (vascular endothelial growth factor A)
- MUC5AC (mucin 5AC, oligomeric mucus/gel-forming)
- CD4 (CD4 molecule)
- AQP2 (aquaporin 2)
- MITF (melanocyte inducing transcription factor)
- IL10 (interleukin 10)
- ERBB2 (erb-b2 receptor tyrosine kinase 2)
- NOLC1 (nucleolar and coiled-body phosphoprotein 1)
- IL6 (interleukin 6)
- G6PC1 (glucose-6-phosphatase catalytic subunit 1)
- UXT (ubiquitously expressed prefoldin like chaperone)
- BCL2 (BCL2 apoptosis regulator)
- PCSK1 (proprotein convertase subtilisin/kexin type 1)
- UGT8 (UDP glycosyltransferase 8)
- MSMB (microseminoprotein beta)
- CIITA (class II major histocompatibility complex transactivator)
- PDYN (prodynorphin)
- UCP1 (uncoupling protein 1)
- HLA-DQB1 (major histocompatibility complex, class II, DQ beta 1)
- RRM2B (ribonucleotide reductase regulatory TP53 inducible subunit M2B)
- POLD2 (DNA polymerase delta 2, accessory subunit)
- CYP11B1 (cytochrome P450 family 11 subfamily B member 1)
- CXCR4 (C-X-C motif chemokine receptor 4)
- TG (thyroglobulin)
- PTGS2 (prostaglandin-endoperoxide synthase 2)
- IL2 (interleukin 2)
- NPY (neuropeptide Y)
- NTS (neurotensin)
- BDKRB1 (bradykinin receptor B1)
- FLT1 (fms related receptor tyrosine kinase 1)
- STAR (steroidogenic acute regulatory protein)
- NR4A2 (nuclear receptor subfamily 4 group A member 2)
- VIP (vasoactive intestinal peptide)
- HLA-DOB (major histocompatibility complex, class II, DO beta)
- CCND1 (cyclin D1)
- HPGD (15-hydroxyprostaglandin dehydrogenase)
- EGR1 (early growth response 1)
- SPRY2 (sprouty RTK signaling antagonist 2)
- CYP17A1 (cytochrome P450 family 17 subfamily A member 1)
- SLC20A1 (solute carrier family 20 member 1)
- FN1 (fibronectin 1)
- ADRA1A (adrenoceptor alpha 1A)
- CYP11A1 (cytochrome P450 family 11 subfamily A member 1)
- PPP2CA (protein phosphatase 2 catalytic subunit alpha)
- NR4A3 (nuclear receptor subfamily 4 group A member 3)
- PCK1 (phosphoenolpyruvate carboxykinase 1)
- IL5RA (interleukin 5 receptor subunit alpha)
- CPT1A (carnitine palmitoyltransferase 1A)
- HLA-DRA (major histocompatibility complex, class II, DR alpha)
- TH (tyrosine hydroxylase)
- MUC4 (mucin 4, cell surface associated)
- RARB (retinoic acid receptor beta)
- CDK11A (cyclin dependent kinase 11A)
- INS (insulin)
- FOS (Fos proto-oncogene, AP-1 transcription factor subunit)
- CGA (glycoprotein hormones, alpha polypeptide)
- AQP3 (aquaporin 3 (Gill blood group))
- CYP11B2 (cytochrome P450 family 11 subfamily B member 2)
- SLC19A1 (solute carrier family 19 member 1)
- BDNF (brain derived neurotrophic factor)
- DBH (dopamine beta-hydroxylase)
- ODC1 (ornithine decarboxylase 1)
- IFNG (interferon gamma)
- DIO2 (iodothyronine deiodinase 2)
- PSEN1 (presenilin 1)
- REN (renin)
- TRH (thyrotropin releasing hormone)
- CCL5 (C-C motif chemokine ligand 5)
- CYP19A1 (cytochrome P450 family 19 subfamily A member 1)
- NF1 (neurofibromin 1)
- PCK2 (phosphoenolpyruvate carboxykinase 2, mitochondrial)
